Transcription factor: SHOX (SHOX homeobox)
Species: Homo sapiens
Database: ChEA3, Enrichr query co-occurrence library
Content: the 300 genes that most often appear with the factor in gene lists submitted for enrichment analysis

Co-occurring genes (297):
RBFOX1 OSER1 DPP6 CPA4 FGFR1 NR5A1 TBX5 PXDN EN2 EGR1 TFAP2A SLC6A2 LHFPL3 NFIX CACNA1A BHLHE40 SIX3 LIN28A EGR3 LMX1B LPAR1 PAX6 DLGAP2 NR2F1 ZIC1
TCF7L2 TFAP2B NRXN1 SOX1 AKR1B1 PAX3 CXCL10 NR5A2 WT1 CNTN4 SOX9 ISL1 PITX2 HIC1 KLF2 FEZF2 NPRL3 TINAGL1 NR2F2 TBX2 NRXN3 FOS GATA6 PAEP UBA2
POU3F3 KCNH4 SOX11 PTP4A3 PCDH7 CACNA1B CDH19 HHAT KLF4 DLX6 SLURP1 FOXC1 MELTF PDGFRA GREM1 PAX5 MOCOS DPYSL2 PAX9 MSX2 INSM1 NFIB PAX7 NR3C2 EBF1
CXCL8 DLX1 PRDM16 IL6 FOXP2 GRIK5 LGALSL FOXF1 GATA3 NANOS1 RUNX1 PAX1 HMX1 HOOK2 LHX2 CRLF2 FOXB1 FOXF2 PITX1 SMOC2 EMX2 MEIS2 PCDH10 CLDN11 SHOX2
GALNTL6 FZD9 SHANK2 ESR1 EGR2 SOX8 TBX3 AURKB MEIS1 LHX1 POU4F3 NRXN2 NCOA3 DLX2 HOXD11 IRX5 ONECUT1 SLITRK2 ADRA1D POU4F1 LHX5 DDR2 COLEC11 EN1 PRRX1
LHX8 ELAVL2 NR4A3 TBX4 SNTG2 CACNA1E CDH4 HOXA5 ASCL1 HOXB2 ITM2C PTPRN2 GDF15 NTM PMEL FOXG1 GFI1 MYO3A TBR1 CHEK2 PLCXD1 CHRM2 EBF3 LHX9 NR4A2
MECOM LOXL2 GRM7 OTX1 VENTX PHACTR3 EFNA2 FOXD3 NRG1 SALL1 BCL11A TWIST1 IRF4 TBX1 TFAP2C PPP2R3B PLPPR3 GBX2 SP5 PPARG SOX3 NEUROG3 HCN1 OTX2 GFRA1
DHX15 MAFB FOXP1 OPCML DLK1 SIM2 ALDH1A3 TWIST2 MRTFA GRIK3 KIT CPAMD8 CNTNAP5 BHLHE23 TBX15 NFIA POU3F2 CUX1 ADRA2C MSX1 UNCX DLX5 TAC1 TSHZ3 GATA4
EPAS1 SIX2 NFATC1 PBX1 SOX17 DLEC1 COMP POU4F2 SIM1 DDIT4 NRN1 RARB RUNX2 HOXD13 COL11A1 POU3F1 PDE1C NTF3 NTRK2 CYP1B1 KHDRBS2 KCNQ2 CSMD1 ZFHX3 ZIC4
NR2E1 HOXB3 ADCY2 FOXD1 PTGER4 NLGN4X NPPC EVX1 ARNT2 MYOD1 ZFP42 FADS1 SP8 EBF2 TP73 LHX3 AJAP1 KL MITF CXCL12 CDH13 CD200R1 RORA RORB MMP1
LRIG1 SLC32A1 GLI2 LHX6 CUX2 CACNA1C FLI1 MYT1L THPO SHISA9 SMIM29 SORCS3 TLX1 CCN2 SLC6A3 MSC PTGIS FOXE1 SLC7A5 KIRREL3 AFF2 ARHGAP36 PRDM1 IGF1 ASIC2
OLIG2 ST6GAL2 PAX2 SATB2 NPR1 CDX2 GRID2 LRRTM1 GATA2 FOSB SMAD3 RYR2 BARX1 ADRA2A NPY SHH NPTX2 GSX1 HOXA3 CRX IGF2 CDH8
